Organism: Homo sapiens
Source: Harmonizome dataset GeneRIF Biological Term Annotations
Set type: biological term
Association: gene-biological term associations from literature-supported statements describing functions of genes
Measurement: association by literature curation

Genes (2487):
HSPA4, BIRC2, GCG, RBL2, S100A10, MFGE8, GEMIN2, GNAQ, CD177, PROK1, KCNN3, TIAM1, KHDRBS3, CASP3, LOXL1, ZFYVE9, MYL2, TPX2, SLC29A1, SRC, FABP7, NPS, CKAP4, GSTO1, MIR708,
VEGFC, RELN, CLDN16, BAD, JAK2, HMGA2, NFIB, PI3, TOMM20, CYP2E1, PNPLA6, VMP1, PMAIP1, CYP11B1, KISS1, KCNJ11, SULT2A1, GABRB1, PIM1, RAB14, EDN1, NCR3, GZMK, PRKCB, WFS1,
PLA2G7, CD63, OXT, TGFBR1, SH3KBP1, CAV3, CD83, OGA, ARAP1, EDNRA, BOLL, FGF7, CXCL1, BUB1B, CACNA1G, SCG2, VDAC1, ALDH2, PPBP, NHEJ1, KRAS, MUC5AC, IL10, GSK3B, FOXF2,
FMR1, SERPINB1, EGF, HAMP, PSEN2, S100A7, CCNB2, ING4, PAEP, IL22, SMAD6, MIR485, MALAT1, EHF, GRIA3, HSP90AA2P, SMAD1, KCNQ4, APOD, ADAM10, RARG, CHGA, CD9, SIRT6, CRYAB,
CYP2C19, SRD5A1, ARPP19, CARD8, MIR9-3, SHC1, ABCC11, RHOBTB1, CYP7A1, ABCG2, ITPR2, PNMT, PRKAA1, GFI1, PDGFRB, NFATC2, G3BP1, ZBTB7A, COX10, AKT3, ARMS2, CACNA1C, MIR1-2, CD200, IQGAP1,
KDSR, GAST, MIR23B, DLX4, SNX12, MAP2K4, SP3, PDE4D, SLC34A2, SART3, SPINK5, PSEN1, E2F2, HOXA10, GIPR, BBC3, MIR492, ADRB2, S100A9, KITLG, POLR3G, MMP9, PPIA, IL13RA2, RHO,
RBP1, ATXN7, NHERF2, ZYX, POT1, BMP5, SDHA, PITX1, LCK, MT-ATP6, NOLC1, HJV, MYH7, SOX11, DIO2, MUC5B, GATA4, MIR320A, CCR4, MIR99A, MIR499A, SPTB, TEK, CRYBA1, PCYT1A,
KALRN, HMGB1, ABCC2, PTPN1, PCSK5, XDH, FLNA, MAP3K2, IL12B, MIR34B, FLT3, MPO, KCNMA1, PTPN2, ATP7A, GPX3, HLA-DOA, FGB, CSNK2A1, MEN1, GABARAPL2, APOC3, ITIH1, MEPE, IRF4,
CAPN10, SMAD4, RAC2, BHLHE40, CASP10, MIR196A2, NTRK2, BDKRB1, CYP3A4, FOXM1, PDCD1, YAP1, ITGA3, PPY, CASP8, TIMP2, MAFA, MT-ND6, MIR9-1, FCGRT, CTSD, CALB2, POLG2, SP1, DBN1,
FSTL1, FCGR2B, KCNN2, ACTB, CRYBB1, SLC6A4, ATF4, PKP1, IL10RA, NTSR1, SLC5A5, PNPLA2, CFHR1, F8, NUP88, SGTA, F5, SPP1, PSMB2, CYP3A5, HTT, TNF, CD52, MIR34C, TRDMT1,
HLA-B, IK, CD302, PRM2, HINT1, CHRM2, GGT2P, DSPP, CHAT, CPSF2, DNMT3AP1, HOXB4, ANO1, PLIN5, H3-3A, AGO1, MYOG, EXO1, HBP1, SMYD2, AIMP1, IRAK3, ANXA5, STX7, BUD23,
CREBBP, AKAP12, GLI1, CDH2, PRF1, DNMT3A, HIF1A, SIRT1, TNNC1, PECAM1, SMN1, PIK3CA, PARP1, ANKK1, CDK4, PPP1R9B, GRIN2A, FABP5, AQP3, PEBP4, MIR222, TERF2, MATR3, LIN7B, MIR199A1,
ALCAM, LTF, RBP4, TGFB3, MIF, A2M, PAK1, PITRM1, CCL24, PTGER1, ATM, TARDBP, MMP7, UMOD, LPIN1, TNFSF12, DPYSL3, OPRD1, FTL, PMS2, CDK2AP1, ARG1, CTCF, IPO13, YY1,
EGR1, IVL, XPO6, TMED5, AKR1C3, RUBCNL, ENTPD1, GRIN1, TOM1L1, NPHS2, VIPR2, EIF1AX, ITGA5, STOML2, CYC1, MC2R, MIR137, DGKH, EZR, IL33, SDC1, LONP1, MIR142, EMP3, MATN3,
CDK6, CD151, IL3RA, ALDH1A3, HTR3A, TIMP3, MUC16, MIRLET7A1, MIR194-1, HNRNPA1, SLC17A6, IL7, IL18, IL2RA, TTPA, SCARB1, PTK6, FCGR3A, MBL2, PRNP, MMP10, SRA1, DPYSL2, FBN1, SOX7,
STK11, NRG1, ITGA2, TNFSF10, SOX10, SLC38A2, OPRM1, PSD, FASN, POLD3, CIP2A, HSD11B1, KCNH1, MAPK14, SST, MIR342, GJA1, PLEKHA1, EEF1E1, NKX2-5, KCNH2, TLR2, MIR98, SP110, ETV6,
BARD1, TKT, IL12RB1, TGM2, GSN, PSMD9, IRF3, ABCG1, CDC42, MYB, CLRN1, MIR155, SULF2, PHLPP1, GOLGB1, SOCS1, DLL1, GPRC5A, SCNN1A, GSTO2, PPARG, MLXIPL, ADAMTS4, PLP1, MIR409,
RPS19, TGFB1I1, TACSTD2, ORAI1, PLCE1, SLC1A1, AMIGO2, LRP2, WNK4, SERPINH1, SLC2A3, HSPB1, CCR7, REN, KDM1A, DRD4, ADM, GCDH, TLR4, CBR3, CXCR1, IL16, CCS, HMBOX1, IL23A,
PGRMC2, ATP2C1, PIGA, KIT, ITIH3, TIMP1, COX17, RMRP, SYN1, UGDH, ATP2B2, TSPO, AQP5, TCN1, GAP43, GCH1, SRSF3, NPPA, UACA, EGLN2, EGLN1, DEPP1, HLA-DQB1, INHBA, FOS,
MIR100, MIR125B1, AGTR2, APP, NR2F2, PER3, ENO2, NPY, RPL7, HDAC6, MAP2, MIR198, VGF, BPI, SFN, STX4, HCRT, IFNG, CR1, CD209, SMAD3, ADIPOR2, ICAM2, PDZD7, IL6R,
KLF6, MOBP, PYY, PRKCZ, XPNPEP2, NEK4, CHFR, MMP1, ITLN1, KMT5A, ATP2A3, CACNA1S, PDYN, MADD, PTS, BRCA2, JAG1, CYP7B1, RXFP2, SLC18A3, SPINT1, PF4, TRPC1, NTN1, IRGM,
SMG6, CTSS, SLPI, KLLN, ALOX12, PTGDR2, KIAA1671, KDR, BACE1, ROCK1, HBA1, HSD17B12, DSG1, MAPRE1, TET2, GSTM3, GSTP1, PROX1, BECN1, FADD, MTR, CITED2, FOLR2, UBE2Q2, PON1,
RPS6KA1, GRHL3, RHOA, KCNA3, PDE3B, FURIN, PTPRT, PCOLCE, DPP4, TNFRSF8, SERPINB5, MIR30E, PGAM1, MIR29C, FABP4, PRL, MIR375, SREBF1, VEGFA, SERPINC1, MDK, FGFR2, BCAM, CELF2, THADA,
GABARAP, SLC30A4, CEACAM1, LASP1, MLYCD, RCBTB2, HEY1, POSTN, NFKBIB, TNFRSF10B, SLC4A7, NUTF2, RET, INS, PTPRM, HOXA11, PRKN, MEF2A, IRAK4, ZAP70, NFE2L2, AHR, NACA, CRYAA, SRXN1,
MFAP5, EIF3F, BSG, BCL6, MIR214, ATP1A2, PKLR, SAA1, STIL, APOBEC1, NAE1, EBI3, SOS1, SLC9A3, GDNF, PCSK9, CXCR4, EPPIN, ARHGAP26, GNA11, NDRG2, TP53BP1, TM4SF4, SHANK3, HLA-E,
CR2, SERPINF1, CD40, CSF2, HLA-A, TNNT2, ILK, SLC16A1, KCNQ5, LY6D, FHIT, SULT1E1, HLA-DPA1, GTF2H2, ATF7IP, DUSP1, TRIM63, ESM1, CDC6, FAM3C, SPN, TNFRSF11A, WIF1, NPM1, BST2,
NOTCH4, G6PD, CPT1A, NT5E, MMP20, MIR424, TFF3, TLR3, STEAP4, NRAS, ABCB4, FBLN2, GCLC, ASMT, USF2, APOM, PSCA, PITX3, YWHAB, TOMM40, OTOF, SPRED1, TUBB4B, PTPRK, TNFRSF10A,
MIR203A, RUNX3, ALPL, MAFD2, HSPG2, MLN, PDX1, XRCC1, SIAH1, LOXL2, APC, BIN1, UGT1A8, NEIL2, F13B, TOR1A, NID2, SPRY4, IL13, S1PR5, SACK1B, NTF3, POLG, RAP1GAP, COL18A1,
AGTRAP, RTN4, BHMT, FCER2, MIR133B, MIR503, AMOT, ISL1, STUB1, TNFRSF11B, FCN1, GRIN2B, NAT2, BGN, CYP17A1, BBS1, MSR1, TERT, FAS, NKX3-1, MIR21, SLC1A6, HRH3, ADIPOQ, UTF1,
TF, GAD2, ADRB3, DNAJC15, DISC1, CCN2, CYB5R4, MEIS1, CHD5, PTPRC, HAVCR1, NOS1AP, KLK7, NFATC4, IRF5, INHBB, ESR2, PAWR, CHGB, COL17A1, PLK1, APBB1, TNFRSF1A, LINC00663, AGGF1,
DOCK10, DKK3, DAB1, GATA6, MAP2K2, BCL2, CHRNB2, GRIA2, MIRLET7B, GHSR, IMMT, STAT1, KLK14, ELAVL1, EPCAM, MDM4, LUM, INSIG2, MIR122, RHOBTB2, MAX, S100A13, TNFSF13, PDLIM5, CNR2,
VSNL1, BTK, CYP19A1, KL, LIPG, TNFSF11, PRKCQ, DUSP9, HTATIP2, PRKD1, CIAPIN1, ENOX2, CEBPG, CD28, IDH1, MYC, MCL1, GPLD1, MYL9, IL31, PLIN1, ADRA1A, COL5A1, HOXD3, CA1,
SOX9, LRRK2, SASH1, PIBF1, ELP1, AFP, PTPN11, CFH, TBCB, EYA2, FH, SLC30A10, SLC35B4, DUSP5, FOXP3, BMP7, CFB, GIMAP4, WNT3A, HPGD, DTNBP1, NQO1, PRR13, JDP2, MIR1260A,
MAOB, CYP21A2, COL10A1, TGM6, CD1D, PRDX2, SEPTIN7, NOTCH2, MAPK7, CCL20, PTGER2, ADORA2A, MIR218-1, MRPL12, NTS, KCNB1, WNT2, AKR1B10, PTPRO, CTNND1, CREB1, CD24, VCAM1, MIR130B, SLC2A1,
CD1C, CERS2, NCS1, LATS2, LIMK2, ACHE, KAT2A, SERPINA12, APOBEC3G, MIR369, TRA, FNDC5, ATP1A3, PTEN, EP300, HTR2A, CAMK4, ESR1, INSL3, GLUD1, JAK3, RLN2, LRP1, PRLR, ALOX5,
ADAM8, BIRC5, XRCC3, MICA, GABRA1, INSR, GJB1, AQP9, GABRB2, C3, MIR221, MIR196A1, EFCAB5, ROCK2, SSPN, SFRP2, FUT9, SERPING1, NCR2, CDC73, IL1R2, SCGB2A2, SLC2A9, GPD1, BIRC3,
MAF, RASAL1, XIAP, MTOR, MBD2, SHH, TLR7, BAX, AADAC, TACC1, BMPR1B, CEBPE, SPI1, CCR2, KCNMB2, HCN2, SLC12A1, GADD45A, ST6GALNAC2, ODF1, RRM2, PCSK1, MIR144, PRODH, HECA,
UXT, TAP2, F9, SLC11A1, AREG, NPHS1, FGF1, SLC4A1, NAMPT, GATA2, UQCRFS1, ITGAV, TSPYL5, IL15, MECOM, DDX4, EEF2, CNR1, TSPYL1, SERPINA5, IDE, PRDX1, ME2, MIR367, TAC1,
CRYBB2, CCL2, FGF19, PDGFB, PHLDA1, SLC25A5P8, RAP1B, SLC1A2, GABRA3, VDR, CDK1, HFE, NR1H4, NDUFS3, PERP, RNASEL, NOX4, APLN, DAB2, SLC19A1, SUMO1, DAZL, ITGA1, NDUFC2, RORA,
ERCC4, RASGRP1, S100A11, MTTP, CCL4, DDAH2, RPL15, SFRP1, TNFSF13B, IRAK1, XPOT, CCL11, FCN3, VAPB, ZEB1, PRDM2, SLC22A2, LGALS9, UGT2B4, TREM2, APOB, AXIN2, TRPC5, KEAP1, MIR210,
ICAM1, PAX9, KLK3, CAV1, MIR191, TAL1, STAT5A, CYP2D6, CSF3, APIP, CCL5, MST1R, MMP14, OGG1, COMT, TSHR, TFAP2B, RPS6KB1, ANPEP, NCAM1, SPINT2, THBS1, SPRY2, NOTCH1, BBS4,
HRH4, F2, OVGP1, IBSP, HOXA9, CSF2RB, WNT10B, SLC7A3, IL4, CHRNA7, B2M, CACNA1H, EPHB4, IFNA2, RAMP2, KLB, MLH1, PRDX6, SQSTM1, OSBPL8, CXCR2, CETN2, TOP1, MIR26B, LEF1,
MRPS30, AVP, LDHA, GAGE7, PRKAG1, GFAP, IL32, B3GNT6, S1PR3, FGA, BCAT1, PTPN12, MRPL44, SGSM3, AKT1, XPO1, ANXA1, LCAT, FBXW7, ADIPOR1, STAR, CD80, CD7, ITGA4, BMI1,
S100A1, CD59, FSHR, DCXR, BCS1L, MAP1LC3C, SRD5A2, NEWENTRY, PDXK, TNFRSF1B, MIR150, BRAF, PAPPA, CD4, STIM2, MTNR1B, EMP1, NOS1, DNMT3B, HSF1, NCOR2, MIR135B, MGAT4A, MECP2, TACR1,
APOA1, PIGR, SEPTIN10, MTNR1A, UQCRC2, TPK1, CD163, RAPGEF3, ABCC5, CATSPER1, BAG1, BMPR2, IKZF1, SFTPA2, NCF1, IL18R1, KLRB1, CHTF8, ADCY5, APOC1, HSPA1A, PDLIM7, TLR9, FUT1, MIR195,
PKD1, GPR65, CCL3, TNXB, ALDH7A1, ADAM12, WWC1, VIM, HBB, MIR106A, PTP4A3, CUX1, SKI, BCL2L11, SERPINE1, PTK2, RAP1A, AKT2, FASLG, PDK1, HLA-DPB1, REPS2, ATG5, CYP11B2, RASSF6,
EIF3A, DNAJC3, CD72, MIR30A, BTG2, S100A4, TIPE2, MIR145, ATP6AP2, CEBPB, SH3GLB1, NR0B2, PDE5A, SEPTIN9, VAMP7, MIR130A, DGAT2, PON3, VMA21, TCF21, MEP1A, BGLAP, ABCB5, FCGR3B, PEG10,
PPP1R13B, FXN, PON2, AXL, KAT7, PIK3CB, CTTN, SLC19A2, NXF1, RENBP, NR1H3, GFRA1, PCGF2, NME1, DHX30, ACACA, HCN1, MTUS1, AKR1C2, SELE, CLDN1, PTPN6, MIR18A, CD82, PIM3,
ITGAL, XYLT1, AATF, JSRP1, KLRG1, NAA25, VIP, FGF8, IL21, IGFBP5, CYP1A2, HCRTR1, ADAM17, MED1, SKP1, SMO, VEGFD, COL3A1, IL1RN, BRS3, CLDN4, PDLIM2, CYP2J2, SOS2, NEDD4,
TFAM, DMBT1, NR1I2, LPL, ATP1B1, CD34, MS4A1, SOCS3, BMP6, CD2AP, HAVCR2, IGFALS, GRK2, SERPINB4, ITGB1, ENSA, GREM1, PFKFB3, SLC2A4, SLC25A4, ACE2, EDIL3, FOXA1, SLURP1, CUBN,
CD47, NCK1, AGT, ABL2, HTRA1, ZFX, GPSM1, DFFA, AGR2, COL1A2, GAL, CFHR3, UBE2I, PTPRU, SSTR2, SAMD9L, SOD1, NOG, LYNX1, DDR1, HLCS, TUBA1B, ACADS, ADA, CHKA,
NR3C1, TARP, ITGB6, NOX3, FABP6, FAF1, KCNE1, GDF5, LGALS13, STAT3, RBM5, ACAT2, AGO2, SOST, FTH1, ATOX1, CEACAM5, RARRES2, ERBB3, PNKD, IHH, HSD17B2, ESRRG, MVP, IL18RAP,
SIGLEC7, FKTN, UGT1A9, ITGB2, HBEGF, NFIC, MAPKAPK2, VIPR1, CCNDBP1, ZBTB20, MGMT, THOC5, SMARCA4, CASP2, RECK, SGCA, KCNJ8, MIR199B, MCF2L2, HSPA8, GP6, CD46, HNF1A, RFC1, HPRT1,
SMARCB1, WT1, CYP2R1, FABP2, TPM3, MIR205, PIN1, CYP1B1, CRP, CDH13, ITM2B, PLAU, FBXO32, TRPV1, SP4, PDGFRA, HMGA1, F2RL1, AIMP2, FOXO1, PRKDC, SIPA1, MIR143, SEPTIN4, PGRMC1,
CHRM3, ING1, GLO1, CHRNA4, CYP27A1, HOTAIR, ADAMTS13, LEP, PRSS1, KIR3DL1, BTF3, TGFA, THBD, MIR126, PAXIP1, TCN2, CCR5, C9, IER3, ENPP3, USP1, RPS10, ERBB2, CXCL2, SELENBP1,
GRK5, GABBR1, ESRRA, CXXC4, CCN3, SPHK1, NKX2-1, CFTR, LITAF, DAD1, HLA-DRB5, IL24, PTOV1, MCM3, YES1, DHCR7, KRT19, DTL, TRPV6, RXFP1, CD22, SDC4, BID, WWOX, RYBP,
ZFP36L2, GSTT2, CDKN2A, CRISPLD2, CMKLR1, HSPA5, IGF2R, CXADR, MAT1A, LCN2, PPIF, HHEX, PIAS3, SFTPD, PMEPA1, EPO, NCOA3, ADRA2B, GATA3, IL1RAP, DAZ1, SLC22A1, RASSF1, RUNX2, STXBP3,
MIR188, AHSG, PRKAR2B, PDCD6IP, HNRNPK, CASP7, SELPLG, NLRP3, EGFR, AOC3, CD93, RAD51AP1, CP, CDH5, MSTN, ANXA7, IFNA1, PRM1, ABCC1, EEF2K, ADO, SCNN1B, ATP8B1, NDUFS7, MIR27A,
SRPK1, PLCB1, HTR1A, IL4R, HSPD1, SBDS, HLA-DRB1, MAPK8, MIR27B, SLCO1B3, FUT4, DRD1, MIR181B1, PPP1R16A, LIPC, REV1, COL1A1, ITGAM, HDAC2, HPSE, MT-CO2, MIR124-1, BCL11B, DNAJA3, ANXA2,
EPB41, CEACAM7, BIK, ACTC1, MIR146A, NCOA1, SNAI2, MMP8, CDK11B, FOXP2, TP53, BLMH, APOE, MPL, CD86, ERBB4, COX4I1, TLR1, IL27, MAP2K1, MIR502, DEFB4A, PFN1, ABCB11, APEX1,
IFI27, MIR16-1, DCTN1, ICOS, MIR182, KCNMB1, SLC2A2, GSR, MIR34A, APOA2, TBX21, MIR192, SCD, SLC22A12, IDO1, IFNAR2, ACVR1, RNF7, PROCR, GADD45G, TST, SMAD7, ELL2, RIPK1, OGT,
ADCYAP1, OPRL1, FABP3, KIFAP3, SMARCA2, MBOAT4, ATP5PF, IPO9, CYP1A1, EPHX1, HDLCQ1, MME, SELP, ATG16L1, IL2, TFR2, ID1, IFNL4, MIR490, VAMP3, PINK1, DEFA4, CHUK, SLC26A9, KPNA4,
THRB, MC1R, PDZK1, HRK, ANG, RAB5A, AGER, NDRG1, HMOX2, TMED10, TMPRSS6, POLB, TRADD, MIR494, CSN2, FUT7, NR1H2, FANCD2, EGLN3, STX5, BMP2, CACNA1A, PLA2G4A, MITF, KLHL3,
CSTB, MBD4, RREB1, CD40LG, SLC17A7, ITGB5, GRB2, AMD1, TGFB2, SERPINB3, TMEM258, GGCX, ERVFRD-1, SFRP4, KAT2B, MLKL, INSL4, ADH1B, FEN1, NECTIN1, C1GALT1, P2RY12, EMP2, NEFL, MUC1,
BAG3, F11, SHBG, NBN, ERCC6, PRDX5, PDP1, TRB, SOX5, SURF1, PER2, HES1, ATF6, AMPD1, LDLR, CDH1, EIF2AK4, FAAH, CHRNB4, STMN1, SCN3B, CYBA, MIR378A, ZNF185, RPSA,
UGT2B15, HSH2D, FOXP1, KLF1, MPP1, RAF1, PIK3R2, COL4A1, CCL22, WNT7A, SDHB, DRD3, RHOC, IL11, RAC1, RAMP3, MGAT5, HTR6, GSTA2, NR4A2, SET, MMP12, CST3, PLA2G6, PTPA,
DEFB103B, DYNLRB1, KLK11, FGFR1, LRRK1, FCGR2A, ASS1, SAT1, GRN, C1QBP, SEC61A1, KCNN1, HSD17B7, CD27, SIRPA, SLC19A3, GBA1, STS, TP73, AKR1C1, RYR3, KIR2DL3, BCO1, MAL, ASPA,
TFAP2A, ETS1, CAPN1, HRAS, KCNIP3, GRM2, DENND1A, PKM, STAT4, IFNB1, NANOG, PENK, PPP2CA, FOLR1, P2RX1, GABRA5, HLX, MPZ, IL37, PTGDS, HSD11B2, LATS1, VPREB1, COX11, MC4R,
IGFBP2, SFRP5, COL4A6, NOSTRIN, SLC16A4, CA2, CCNA1, CCND3, CSF3R, XRCC6, FCN2, ANGPT1, IRS2, GATA1, LEPR, MAGEA11, PLA2R1, IFNAR1, NOD2, KNG1, SCNN1G, ABCC3, ACAT1, TPP2, SYNM,
OPRK1, CASP1, RUNX1, FUBP1, S100A5, SSTR3, DNM1L, CDX2, MNAT1, PCSK2, KCNJ6, F7, PMP22, TGFBR3, CYP2A13, SLC4A3, WRN, IL1B, PLIN2, DACH1, PLOD2, SCARA5, F3, PPP1R12A, GSTT1,
BTLA, YBX1, RETN, ABCA3, NRP1, EIF4EBP1, MIR510, PRKACB, NRP2, PPOX, UCP2, SLC22A5, PROS1, PPARGC1A, TEKT4, CPB2, RAPGEF4, TNFAIP3, NOS3, ENG, NUCB2, CEBPA, BDNF, AZGP1, UGT1A7,
SH2D1A, HARS1, CASP12, SRSF1, ADAMTSL3, STAT6, CAPN5, TAS2R38, PLAT, ANKH, IGF1R, HEPN1, IL6, NCOA2, GLA, AZF1, NKIRAS1, UBTF, UBAP1, PRDM1, MAOA, EZH2, IL6ST, AKAP13, TFPI,
H19, TBXAS1, GABBR2, CALB1, CYBB, PGGT1B, GJB2, BRCA1, MBP, TRPV5, BPIFA1, WFDC2, OCLN, MIR223, ARSB, TRAF1, SLBP, PIK3R1, XRCC4, ARHGEF5, CYP2C8, MAPK1, RYR1, GDF9, GLRX3,
ALB, STIM1, ACKR3, IGF1, TOB1, FRS2, ATP1A1, COPS6, MAGEA3, LACRT, CD274, CCND1, CDC25C, IGF2, IGFBP4, SLC6A2, BATF2, CRH, IL17RD, SPINK1, PRDX3, JAZF1, SIN3A, CHI3L1, MAP1LC3A,
APOH, MIR1228, FPR2, CCL21, PCDH10, CTNNBIP1, PTH, CD36, ECE1, CDH3, RBL1, MCOLN3, MIR206, ADRA1D, SLC26A4, FECH, FGF4, PTTG1, JADE1, MFAP2, CD38, HP, SNCA, UGT2B17, THY1,
FGG, CAMP, VKORC1, KCNJ18, DAXX, CALCA, CD247, SULT1A1, PIP4P1, LAIR1, CLIC1, HTR1B, TCF7L2, H2AX, CASP6, CX3CL1, EGR3, ERN1, P2RX7, CAPN2, MAPT, MSH2, CXCL10, MAPK3, HNF4A,
ST13, IQGAP2, TDP2, GATAD1, AKNA, SNCAIP, GH1, NF2, DNMT1, NFKB1, MIR211, XPA, PDE1C, GNB3, MIR200B, PAG1, GDF2, PTCD3, NOTCH3, TXN, AMBP, ABL1, PPP1CC, SLC39A13, AHSP,
ADAMTS1, XRCC5, SULF1, ADH1C, RASGRF1, IL1R1, TYK2, IL17A, VWF, ULK1, PML, LGALS3, UCHL1, SPRY1, IL23R, CASR, HSPA1B, MIR29A, ABCC4, PLD1, OPA1, MIR101-1, FKBP1A, WASF2, WNT5A,
HSP90AA1, PTPN5, NTSR2, AZIN1, HMOX1, HBA2, ING2, MDM2, TNC, SPARC, CCNH, BCHE, CHIT1, NPPC, AURKA, KLK10, CD44, PTX3, NUP62, SYMPK, RNASE3, MAD2L1, ACTA2, PAK2, ENHO,
PGF, PTGS1, NPPB, FGFR4, DLC1, GABPA, LCT, ADARB1, TWIST1, RPS3, CDKN1A, POLR2A, NEK2, PC, EXOSC7, ABCA1, DRD5, PARK16, CAD, PGR, GALT, RGN, SLCO1B1, ERP29, KCNAB2,
CRISP2, MEG3, HDAC8, IDH2, CDC25A, ID2, ANGPT2, IAPP, GP1BA, PEX10, PDGFA, ALOX15, DIABLO, SLC39A3, CXCL8, RAN, CXCL5, JUN, MERTK, NGF, GSTA1, NPAS3, LPA, TAGLN, HLA-C,
RAB7A, CUL3, SPHKAP, PSMD4, DAG1, IL20RB, RBM4, NKRF, PLCG1, SERPINF2, SLC12A4, CREM, SOX2, PIGF, PCM1, SOD3, CYP24A1, TH, ACLY, CDKN1C, SLC31A1, PRKACA, SERPINA4, GCNT3, PRKAB1,
NHERF1, PLA2G2A, NDUFS4, IL22RA1, FGF23, RBBP4, LIF, MYH2, CALR, PDE9A, WWTR1, TAP1, BMP4, KCNJ4, AKR1D1, CLPTM1L, CASP9, SUOX, SMURF1, ASAH2, UQCRQ, GRM5, GSTM1, KCNQ2, MET,
UGT1A1, TGFB1, DRD2, CTSL, GOLPH3, SLC39A1, APOC2, SLC1A3, FOXL2, COL4A5, KCNQ1, G6PC3, DUSP6, ARID1B, PHB1, ITGB7, STXBP4, ATP7B, HDAC1, LAMA1, KCNMB4, FN1, ARG2, SLCO1A2, TYMS,
ELANE, KIR3DL2, CELF1, ALS2, PLA2G10, EHD1, CSF2RA, TERC, MIR449A, ERVW-1, TPH2, GABRA6, TNFRSF4, KISS1R, MAP3K1, EPS15, CETP, CYP8B1, NCR1, NOX5, TNFRSF9, SLC12A5, GLS2, APLNR, PRKCA,
MAML1, MFF, KIF1C, RYR2, RCHY1, KIF14, IL5, MIR22, ERCC1, DCX, PTMA, CXCL12, SAA4, USP24, HSD17B1, RFC2, HLA-DOB, MAGI1, GLP1R, TP53BP2, PHF20, NMNAT2, NTF4, TLR5, CRISP3,
ANXA3, ITGAX, CDKN1B, LOX, CD14, DMD, PTHLH, CAMK2N2, DKK1, BCL2L1, ZDHHC5, CXCL3, TGFBR2, TUBB6, PLTP, PPARA, CIRBP, NGFR, METAP2, IGFBP1, MIR665, FGF2, HSPA9, LHCGR, MTRR,
IL12A, DELEC1, LAMA5, CLDN7, ERCC2, CD70, ZFP36, HOXC10, PPP1R14A, JUND, ITGB3, FZR1, TPM2, CD33, SLC6A5, MICB, ARRB2, CIITA, ST14, UTRN, ID3, PTGER4, RPL11, CCNG2, MIR215,
SIRT3, LUC7L3, MIR31, FLG, RAB6A, CHRM1, MMP2, PROC, SLC16A2, TXNIP, STAB2, GPD1L, CDK2, RAMP1, CIDEC, SERPIND1, IGFBP3, LAMP2, MIR383, LIPE, ATP2A2, FOSL1, THRA, EPAS1, IRS1,
SLC6A3, CRY1, MEFV, MIR451A, PPP1R13L, SLC12A2, CFAP45, OAS1, PSMD14, GHRH, MIR204, CAT, ENPP1, MYCN, GRHL2, DBH, CYP2A6, FOXA2, CX3CR1, TFF1, LPP, EDA, CHRNA5, S100B, MMP3,
PPP1R1B, MAZ, CCNG1, DLK1, THPO, OLR1, OSBPL11, MX1, CBL, PROM1, DEFB1, BCR, SNAP91, PROZ, AK7, NRIP1, CTNNB1, CAVIN1, TTR, PTGES, FBLN5, DICER1, SRF, TOPBP1, TYRO3,
FOXC2, ALDH1A1, CRY2, TET1, CTSE, F10, C1GALT1C1, AGTR1, PARK7, CYCS, POU3F2, ADAM33, MIR17, APAF1, SMN2, CBX7, RB1, TFRC, SOX6, PTGS2, PTGIR, NF1, CHRNA3, CDKAL1, GHRL,
MSLN, YWHAE, ACE, SNAP23, BRMS1, TP63, GALE, TRIB3, OXCT1, PITX2, KCNA5, MIR15A, ARNT, ICMT, ABCB1, CCL26, DEAF1, KLK1, DLX3, GPX1, BRAP, HOXB13, RELA, UMPS, S100A12,
CALM1, CD55, ITGA2B, NOS2, CSMD1, MTHFD1, AGXT2, GALNT3, FADS2, CPT2, TBX5, ANGPTL4, IRF1, AKR1B1, TJP1, SSTR5, PPP1R8, SMAD2, MTHFR, THOP1, HSD17B3, IL25, CFLAR, SFTPA1, ALDOB,
KLK6, GCK, C3AR1, KLRK1, GPBAR1, PPARD, PER1, ERCC5, FLT4, FOXO3, AMELX, CIB2, EIF5A, GADD45B, CCNB1, CSH1, L1CAM, CALD1, PRKAR1A, SEMA3A, LGMN, GDF15, AMH, F13A1, GSTA4,
CYP2B6, CAPZA1, UNC5B, NFATC1, CXCR3, PRKCE, CRHR1, SIRT2, KIR2DL4, SLC18A2, CCDC22, CXCL9, TSC2, MCAM, MNT, CXCL16, FLT1, HK2, MIR93, APTX, DDX3Y, LTC4S, NFKBIA, LGALS1, UGT1A,
HLA-G, SLC52A3, EFEMP1, S100A8, SYVN1, FLI1, SEMA7A, CRNN, CYP2C9, HGF, SNAI1, SMTN, IKBKB, TBX2, SCGB1A1, MIR24-2, RORC, TREM1, ATP13A2, ADRA2A, KIF6, CTLA4, SHOX, SERPINA1, GYPA,
CKB, IL20, PPP3CC, APOA5, SKP2, CRMP1, STAT5B, MT-ND1, TLR6, VCP, POMC, MARCKS, DIO1, PRMT3, SLC30A1, CCNE1, BTG1, GC, RAB15, MIR23A, SORD, SLC16A10, MMP26, PTGER3, PRKCD,
PGC, CHCHD4, MKI67, THBS2, OFD1, ADIPQTL3, ELN, CA9, GAD1, IL1A, CLPP, ACAN, APLP1, OXTR, TIMP4, DLG4, TNFSF15, TNFRSF13B, SELL, SPTBN1, RPS6KA6, UCP3, FTO, CLDN2, SOD2,
VHL, ARHGEF11, PCNA, IRF7, PEPD, OPN3, ADCY3, SLC38A1, JAK1, SLC5A8, AR, KLF4

Set: decreased
